Gene list: PMC6099292-PMIC-18-na-s009.xlsx-Up-regulated Lysine sites-Gene Name
Species: Homo sapiens
Database: Enrichr library Rummagene signatures
Study: PMC6099292
Set type: gene sets mined from supplementary tables of open-access papers
Resource: https://rummagene.com/

Labelled up (497):
ABCA12, ABCA2, ABCB6, ABCC1, ABCC2, ABCC3, ABCC4, ABHD15, ABHD17B, ABHD17C, ABHD2, ABI1, ABTB2, ACOX1, ACTR10, ADAM10, ADAM9, ADGRG1, AGPAT1, AHNAK, ALDH1A3, ALDH3B1, ANKFY1, ANO1, ANO6,
ANXA1, ANXA2, ANXA2P2, AP1G1, AP2M1, APLP2, APOL6, APP, ARL15, ARL4A, ARL6IP1, ARL6IP5, ARL8A, ARMCX3, ARPC4, ATG9A, ATL3, ATP10D, ATP11A, ATP13A3, ATP1A1, ATP2A2, ATP2B1, ATP2B4, ATP6AP1,
ATP6V0A1, ATP6V0A4, ATP6V1C1, ATP6V1E1, ATP6V1G2, ATP7A, ATP9A, BAIAP2L1, BCAP31, BCL10, BET1, BFAR, BIRC2, BRI3, CALCOCO2, CASK, CAV1, CAV2, CAVIN1, CAVIN3, CBX6, CCAR2, CCDC47, CD151, CD276,
CD320, CD44, CDC27, CDH1, CDH3, CDIP1, CDK5RAP3, CELSR1, CHMP2A, CHP1, CLDN4, CLN3, CLTA, CLTC, CMIP, CMKLR2, CNNM2, CNNM3, CNNM4, COPA, COPS6, CPD, CRIM1, CSNK1G3, CTCFL,
CTDNEP1, CTNS, CUL3, CYB561, CYB5A, CYP4F11, CYP4F12, CYP4F2, CYP4F3, DAG1, DAGLB, DCAKD, DHRS7, DIPK1A, DLG1, DNAJA1, DNAJC5, DOCK8, DSG2, DYNLL2, DYNLRB1, EFR3A, EMC6, EMC8, EP300,
EPB41L5, EPCAM, EPHA2, EPHB4, EPHX1, EPHX3, EPS8, ERBB3, ESAM, ESYT1, EVPL, EZR, F11R, F2RL1, FAAP20, FAM171A2, FAM174B, FAM234A, FAS, FBXO3, FLNA, FLOT2, FLVCR1, FLVCR2, FRRS1,
FUNDC1, FUNDC2, GABARAPL1, GABARAPL3, GDAP2, GDPD3, GDPD5, GGCT, GGCX, GINM1, GLUL, GNA11, GNAQ, GNAS, GNG12, GOLGA7, GOLGA7B, GOLGB1, GPR107, GPR108, GPRC5A, GPRC5B, GPRC5C, HCAR2, HCAR3,
HDAC11, HM13, HPS3, HSD17B12, HTATIP2, HUWE1, IFNGR1, IL13RA1, INPP4B, ITCH, ITGA2, ITGA3, ITGB1, ITGB4, ITM2B, ITM2C, JAG1, JAK1, JUP, KCNK1, KCNN4, KCTD10, KIF20A, KIRREL1, KITLG,
KLHDC3, KRT18, KRT19, KRT7, KRT8, KTN1, LAGE3, LAMTOR1, LAPTM4A, LDAF1, LDHA, LDLR, LIFR, LMBRD2, LPAR1, LPCAT2, LRP8, LRRC8A, LYN, MACROH2A2, MARVELD2, MARVELD3, MBLAC2, MBOAT7, MCL1,
MED14, MED4, MFAP3, MFN1, MFN2, MFSD1, MFSD6, MFSD8, MGST2, MIA3, MIB1, MINDY1, MINDY2, MMP15, MPZL1, MPZL2, MROH1, MSN, MTLN, MTOR, MUC1, MVB12B, MYH9, MYO1B, MYO6,
MYOF, NACA, NBR1, NCKAP1, NCLN, NCOA4, NDFIP1, NDFIP2, NECTIN2, NECTIN4, NEDD4L, NEURL3, NEURL4, NF2, NOMO1, NOMO2, NOMO3, NOTCH2, NOTCH3, NPDC1, NPTN, NRAS, OCIAD1, OCLN, OLR1,
OPTN, ORAI2, ORAI3, OSBP, OSBPL3, OSMR, PCDH1, PCM1, PCMTD2, PEDS1, PEDS1-UBE2V1, PEG10, PFKFB3, PGAM5, PGRMC1, PI4K2A, PKP2, PLAAT3, PLD1, PLEKHB2, PLK1, PLPP2, PLPP3, PLSCR1, PLXNB2,
PML, POLR1B, PPL, PRAF2, PRKAR1A, PRKCB, PRPF19, PSCA, PSMA7, PSMC3, PTPN23, PTPRF, PTPRK, PTPRS, PTRH2, RAB11A, RAB11B, RAB2A, RAB5C, RAB7A, RAC1, RACGAP1, RANBP6, RAP2C, REEP3,
REEP4, REEP5, RER1, RGS19, RHOBTB3, RHOD, RHOT1, RNF13, RNF141, RNF148, RNF149, RNF167, RNF24, RP2, RPL13A, RPL19, RPN1, RPN2, RPS27A, RPS3, RRAS2, RRM2, RTF1, RTN3, RTN4,
SAE1, SCAMP1, SCAMP3, SDC1, SDC4, SDCBP, SEC31A, SEC62, SELENOI, SERINC5, SFT2D2, SGCE, SHMT1, SIGIRR, SLC16A5, SLC16A7, SLC17A5, SLC18B1, SLC20A1, SLC20A2, SLC25A24, SLC25A5, SLC27A2, SLC2A14, SLC2A3,
SLC35B2, SLC38A2, SLC38A7, SLC3A2, SLC43A2, SLC44A2, SLC46A1, SLC52A1, SLC52A2, SLC6A14, SLC6A17, SLC6A6, SLC7A1, SLCO4A1, SMARCB1, SMC3, SNAP23, SNX17, SNX8, SOD1, SPART, SPCS1, SPINT2, SPRTN, SPTLC1,
SQSTM1, SREBF1, SRP9, SRPRB, ST14, STEAP1, STEAP1B, STON2, STX19, STX3, SUFU, SULF2, SVIP, SYNGR2, SYS1, TACSTD2, TAP2, TAX1BP1, TC2N, TECR, TFRC, TGFBR1, THBD, THEM6, TM9SF3,
TMC5, TMED7, TMED7-TICAM2, TMEM106B, TMEM127, TMEM138, TMEM161A, TMEM164, TMEM165, TMEM221, TMEM248, TMEM50A, TMEM59, TMEM63A, TMEM87A, TMEM87B, TMEM9, TMUB2, TMX3, TNFRSF12A, TNFRSF1A, TNFRSF21, TNIP1, TOM1, TOM1L2,
TPCN1, TPR, TRAF3, TRIM14, TRIM32, TRIM44, TRIM59, TSG101, TSPAN14, TSPAN6, TTYH3, UBAP1, UBASH3B, UBE2G1, UBIAD1, UBR2, UGCG, UGT1A10, UGT1A7, UGT1A8, UGT1A9, USE1, USP13, USP20, UXS1,
VAMP3, VAMP4, VAMP5, VAMP7, VAMP8, VANGL1, VAPA, VDAC1, VPS13A, VPS26A, VPS37A, VPS39, VPS52, VSIR, WASHC4, WWP1, WWP2, ZDHHC13, ZDHHC20, ZDHHC5, ZDHHC9, ZWINT
